# Cardiac cells, Heart

Organism: Homo sapiens
Source: singleCellBase
Tissue: Heart

Markers, PMID 30290179 (1):
- NKX2-5 (NK2 homeobox 5)

Markers, PMID 31835037 (2):
- ISL1 (ISL LIM homeobox 1)
- STMN2 (stathmin 2)

Markers, PMID 31835037 (38):
CKB, PCSK1N, S100B, S, TAGLN3, CRABP1, GAL, DLK1, AP1S2, PLP1, MAP1B, NNAT, CADM1, TLX2, UCHL1, ALDH1A1, STMN4, LINC00682, NEFM, CALCB, MPZ, TUBB2B, STMN2, SHD, ELAVL4,
MLLT11, SYT1, CCND1, RGS4, MEG3, TUBB2A, ASCL1, ISL1, GAP43, RHOB, RBMS3, TUBA1A, CD24

Markers, PMID 30290179 (1):
TNNI1

Markers, PMID 32619518 (4):
- CKIT
- ISL1 (ISL LIM homeobox 1)
- MESP1 (mesoderm posterior bHLH transcription factor 1)
- MESP2 (mesoderm posterior bHLH transcription factor 2)

Markers, PMID 30629785 (1):
- KIT (KIT proto-oncogene, receptor tyrosine kinase)

Subtypes: Cardiac neural crest cells; Cardiac neural crest cells & schwann progenitor cells; Cardiac precursors; Cardiac progenitors; Human cardiac progenitor cell
Papers: Single-Cell Transcriptomic Analysis of Cardiac Differentiation from Human PSCs Reveals HOPX-Dependent Cardiomyocyte Maturation | A Spatiotemporal Organ-Wide Gene Expression and Cell Atlas of the Developing Human Heart | Wnt Activation and Reduced Cell-Cell Contact Synergistically Induce Massive Expansion of Functional Human iPSC-Derived Cardiomyocytes | Hypoxia Prevents Mitochondrial Dysfunction and Senescence in Human c-Kit Cardiac Progenitor Cells
